Organism: Rattus norvegicus
Source: miEAA, GO Annotations indirect mature

microRNAs (2):
- rno-miR-1-3p
- rno-miR-145-5p

microRNA set: hydrogen peroxide biosynthetic process (GO:0050665)
